Organism: Homo sapiens
Source: CellMarker 2.0
Tissue: Fetal kidney
Condition: normal

Marker genes (12):
- PAX2 (paired box 2): experiment (PMID 31604275)
- GPX3 (glutathione peroxidase 3): experiment (PMID 31604275)
- CITED1 (Cbp/p300 interacting transactivator with ED-rich tail 1): experiment (PMID 31604275)
- ATP6V1B1 (ATPase H+ transporting V1 subunit B1): experiment (PMID 31604275)
- SIX1 (SIX homeobox 1): experiment (PMID 31604275)
- S100P (S100 calcium binding protein P): experiment (PMID 31604275)
- UPK1A (uroplakin 1A): experiment (PMID 31604275)
- SLC12A1 (solute carrier family 12 member 1): experiment (PMID 31604275)
- GLYAT (glycine-N-acyltransferase): experiment (PMID 31604275)
- ALDOB (aldolase, fructose-bisphosphate B): experiment (PMID 31604275)
- CLCNKA (chloride voltage-gated channel Ka): experiment (PMID 31604275)
- KRT7 (keratin 7): experiment (PMID 31604275)

Cell type: Developing nephron, Fetal kidney
Papers: Spatiotemporal immune zonation of the human kidney. Science (New York, N.Y.) 2019 (PMID 31604275)
